Pancreatobiliary cell, Liver
Mus musculus, CellMarker 2.0

Papers: Quantitative lineage analysis identifies a hepato-pancreato-biliary progenitor niche . Nature 2021 (PMID 34433966)
Tissue: Liver
Condition: normal

Marker genes (4):
- Prox1 (prospero homeobox 1): experiment (PMID 34433966)
- Sox17 (SRY (sex determining region Y)-box 17): experiment (PMID 34433966)
- Pdx1 (pancreatic and duodenal homeobox 1): experiment (PMID 34433966)
- Krt19 (keratin 19): experiment (PMID 34433966)
